Organism: Canis lupus familiaris
Source: miRDB v6.0
Method: targets predicted by MirTarget, scored from 50 to 100; a score above 80 is most likely real

Predicted targets, score 80 to 90 (98):
ABI1, ABRAXAS2, AKAP10, AKAP5, AQP4, ARF6, AZIN1, CBFA2T3, CCDC184, CCNG1, CDC40, CEP152, CEP70, CIZ1, CLDN16, CLXN, CNTN1, COL6A1, CSNK1G3, DHRS7, DLG2, DNAJC5B, EGLN3, ELP5, EMC4,
FAT1, FGL2, FXR1, GAPVD1, GOLGA1, GPR180, GPR37, HIRA, HOXB7, HYCC1, JCHAIN, KCNIP4, KCTD20, KMT5B, LAMP2, LOC100686441, LOC100856198, LOC102152620, LOC490770, LRRTM1, LRRTM2, LUC7L3, MAGI3, MARS2, MBNL3,
METTL4, MMP8, MOSMO, NAA25, NDUFS5, NKAIN3, NR2C2, NXPE3, PDIA4, PDLIM5, PHACTR2, PHKB, POLG2, POU2F1, PPFIA1, PRKG1, RANBP3L, RGS7BP, RNF125, RNF180, RTTN, SIX4, SKIC3, SLC9C2, SMIM17,
SP5, SRP19, SS18, SSR1, SUN2, SYNPO2, TAPT1, TEAD1, TMEM154, TNFSF8, TPK1, TPM3, TUBB, UBE2K, UBL3, UFM1, USP1, VCPIP1, VGLL3, YPEL5, YTHDF3, ZNF454, ZNF827

Predicted targets, score 90 to 100 (61):
RADX, FAM20B, ELOC, MAP3K2, MTHFD2, TMEM100, TWNK, C11H5orf24, TMEM47, SIAH1, NEGR1, MFAP3L, ABHD5, COL12A1, BCCIP, FYCO1, SCAI, DENND10, ARID4A, POGLUT2, ACTR2, SOCS6, CNPY2, ADCY10, SLC12A1,
ELAPOR2, RNPC3, NBEAL1, NOD1, STAU1, MLLT6, PAIP2, ZCCHC14, GATB, OTUD6B, CEP162, PTPN4, CHAC2, PRKAA2, ROBO1, ELL3, NUDCD1, ITGA1, TRAF6, SLITRK3, PIK3AP1, SLC12A6, NUFIP2, ZNF311, B4GALT6,
PGAP1, EGR1, FLVCR2, HECA, SYT4, PRDM11, FAM13C, RETSAT, COLEC12, SMIM11, DENND6A

Transcript models since retired from RefSeq, score 80 or more (227):
XM_003432964, XM_003640244, XM_005615329, XM_005616822, XM_005617432, XM_005617434, XM_005618097, XM_005618099, XM_005618100, XM_005618102, XM_005618104, XM_005618105, XM_005618106, XM_005618107, XM_005618108, XM_005618554, XM_005618654, XM_005619233, XM_005619490, XM_005620220, XM_005620221, XM_005620222, XM_005620305, XM_005620568, XM_005620586,
XM_005621851, XM_005622240, XM_005622241, XM_005622242, XM_005622630, XM_005622874, XM_005622942, XM_005622943, XM_005623027, XM_005623066, XM_005623067, XM_005623475, XM_005623479, XM_005623688, XM_005624676, XM_005625370, XM_005625371, XM_005626317, XM_005626452, XM_005626454, XM_005626455, XM_005626456, XM_005626457, XM_005626458, XM_005626459,
XM_005627034, XM_005627035, XM_005627037, XM_005627039, XM_005627535, XM_005627536, XM_005627588, XM_005627829, XM_005627842, XM_005628347, XM_005631308, XM_005631906, XM_005631964, XM_005632634, XM_005633416, XM_005633417, XM_005633418, XM_005633419, XM_005633420, XM_005633422, XM_005633423, XM_005633682, XM_005633758, XM_005635152, XM_005635154,
XM_005635157, XM_005635158, XM_005635162, XM_005637817, XM_005637841, XM_005638175, XM_005638688, XM_005638751, XM_005638752, XM_005639202, XM_005639206, XM_005639207, XM_005639210, XM_005639321, XM_005639444, XM_005639881, XM_005639883, XM_005640384, XM_005640487, XM_005641197, XM_014106662, XM_014107111, XM_014107112, XM_014107455, XM_014108600,
XM_014108688, XM_014108868, XM_014108931, XM_014108932, XM_014108933, XM_014108934, XM_014108935, XM_014108936, XM_014109043, XM_014109415, XM_014109750, XM_014109751, XM_014109752, XM_014109753, XM_014109754, XM_014109756, XM_014109914, XM_014110081, XM_014110156, XM_014110417, XM_014110633, XM_014110858, XM_014110861, XM_014110862, XM_014111595,
XM_014111626, XM_014111995, XM_014112207, XM_014112208, XM_014112260, XM_014112663, XM_014112771, XM_014112777, XM_014112817, XM_014113183, XM_014113948, XM_014113949, XM_014114431, XM_014114988, XM_014115012, XM_014115029, XM_014115225, XM_014115226, XM_014115227, XM_014115228, XM_014115230, XM_014115457, XM_014115492, XM_014115527, XM_014115679,
XM_014115764, XM_014116425, XM_014116657, XM_014116869, XM_014117023, XM_014117026, XM_014117028, XM_014117030, XM_014117060, XM_014117062, XM_014117064, XM_014117068, XM_014117069, XM_014117226, XM_014117332, XM_014117405, XM_014117612, XM_014117613, XM_014117619, XM_014118027, XM_014118028, XM_014118111, XM_014118131, XM_014118509, XM_014118848,
XM_014118875, XM_014119117, XM_014119521, XM_014119586, XM_014119799, XM_014119901, XM_014120147, XM_014120148, XM_014120150, XM_014120151, XM_014120152, XM_014120153, XM_014120400, XM_014121158, XM_014121159, XM_014121426, XM_014121537, XM_014121545, XM_014121602, XM_014122410, XM_014122433, XM_014122443, XM_014122454, XM_014122467, XM_014122526,
XM_014122527, XM_014122532, XM_014122534, XM_014122535, XM_014122601, XM_014122602, XM_014122603, XM_014122604, XM_014122778, XM_532271, XM_534091, XM_535898, XM_536275, XM_537175, XM_537472, XM_538164, XM_541002, XM_544814, XM_545943, XM_546056, XM_547338, XM_549004, XM_846431, XM_846737, XM_850141,
XM_857256, XM_857398

microRNA: cfa-miR-30e
